iModulon: SigD iModulon
Species: Mycobacterium tuberculosis H37Rv
Database: iModulonDB, dataset modulome
Regulator: sigD
Function: Sigma Factor that governs the expression of ribosomal genes and plays a role in virulence
Category: Virulence/Persistence
Overlap with the known regulon: precision 0%, recall 0%
Method: independent component analysis of an RNA expression compendium
Expression variance explained: 0.46%

Member genes:
- vapB1 (Rv0064A): antitoxin VapB1
- PE_PGRS2 (Rv0124): PE-PGRS family protein PE_PGRS2 [Lipid transport and metabolism]
- Rv0150c: hypothetical protein
- Rv0278c: PE-PGRS family protein PE_PGRS3 [Function unknown]
- PE_PGRS4 (Rv0279c): PE-PGRS family protein PE_PGRS4
- PE_PGRS5 (Rv0297): PE-PGRS family protein PE_PGRS5 [Energy production and conversion]
- PE_PGRS6 (Rv0532): PE-PGRS family protein PE_PGRS6 [Lipid transport and metabolism]
- PE_PGRS7 (Rv0578c): PE-PGRS family protein PE_PGRS7
- vapB26 (Rv0581): antitoxin VapB26 [Function unknown]
- Rv0603: hypothetical protein
- fabD2 (Rv0649): malonyl CoA-acyl carrier protein transacylase
- PE_PGRS9 (Rv0746): PE-PGRS family protein PE_PGRS9
- PE_PGRS10 (Rv0747): PE-PGRS family protein PE_PGRS10
- PE_PGRS13 (Rv0833): PE-PGRS family protein PE_PGRS13
- PE_PGRS14 (Rv0834c): PE-PGRS family protein PE_PGRS14
- PE_PGRS15 (Rv0872c): PE-PGRS family protein PE_PGRS15 [Lipid transport and metabolism]
- PE_PGRS18 (Rv0980c): PE-PGRS family protein PE_PGRS18 [Function unknown]
- PE_PGRS19 (Rv1067c): PE-PGRS family protein PE_PGRS19 [Lipid transport and metabolism]
- PE_PGRS21 (Rv1087): PE-PGRS family protein PE_PGRS21
- PE_PGRS22 (Rv1091): PE-PGRS family protein PE_PGRS22
- PE_PGRS23 (Rv1243c): PE-PGRS family protein PE_PGRS23 [Function unknown]
- PE_PGRS24 (Rv1325c): PE-PGRS family protein PE_PGRS24 [Lipid transport and metabolism]
- PE_PGRS25 (Rv1396c): PE-PGRS family protein PE_PGRS25 [Lipid transport and metabolism]
- PE_PGRS26 (Rv1441c): PE-PGRS family protein PE_PGRS26 [Lipid transport and metabolism]
- PE_PGRS27 (Rv1450c): PE-PGRS family protein PE_PGRS27
- PE_PGRS28 (Rv1452c): PE-PGRS family protein PE_PGRS28
- PE_PGRS29 (Rv1468c): PE-PGRS family protein PE_PGRS29 [Function unknown]
- PE_PGRS30 (Rv1651c): PE-PGRS family protein PE_PGRS30 [Function unknown]
- wag22 (Rv1759c): PE-PGRS family protein Wag22
- PE_PGRS33 (Rv1818c): PE-PGRS family protein PE_PGRS33 [Lipid transport and metabolism]
- PE_PGRS34 (Rv1840c): PE-PGRS family protein PE_PGRS34 [Lipid transport and metabolism]
- PE_PGRS37 (Rv2126c): PE-PGRS family protein PE_PGRS37
- murG (Rv2153c): UDP-N-acetylglucosamine--N-acetylmuramyl-(pentapeptide) pyrophosphoryl-undecaprenol-N-acetylglucosamine transferase [Cell wall/membrane/envelope biogenesis]
- PE_PGRS38 (Rv2162c): PE-PGRS family protein PE_PGRS38 [Lipid transport and metabolism]
- PPE38 (Rv2352c): PPE family protein PPE38 [Cell motility]
- Rv2365c: hypothetical protein [Nucleotide transport and metabolism]
- PE_PGRS42 (Rv2487c): PE-PGRS family protein PE_PGRS42
- PE_PGRS43 (Rv2490c): PE-PGRS family protein PE_PGRS43
- vapB17 (Rv2526): antitoxin VapB17 [Function unknown]
- Rv2541: hypothetical protein
- PE_PGRS45 (Rv2615c): PE-PGRS family protein PE_PGRS45 [Energy production and conversion]
- PE_PGRS46 (Rv2634c): PE-PGRS family protein PE_PGRS46
- Rv2654c: antitoxin
- PE_PGRS47 (Rv2741): PE-PGRS family protein PE_PGRS47 [Function unknown]
- PE_PGRS48 (Rv2853): PE-PGRS family protein PE_PGRS48 [Function unknown]
- PE_PGRS49 (Rv3344c): PE-PGRS family protein PE_PGRS49
- PE_PGRS50 (Rv3345c): PE-PGRS family protein PE_PGRS50
- PE_PGRS52 (Rv3388): PE-PGRS family protein PE_PGRS52
- PE_PGRS53 (Rv3507): PE-PGRS family protein PE_PGRS53
- PE_PGRS54 (Rv3508): PE-PGRS family protein PE_PGRS54
- PE_PGRS55 (Rv3511): PE-PGRS family protein PE_PGRS55
- PE_PGRS56 (Rv3512): PE-PGRS family protein PE_PGRS56
- PE_PGRS57 (Rv3514): PE-PGRS family protein PE_PGRS57
- PE_PGRS58 (Rv3590c): PE-PGRS family protein PE_PGRS58 [Lipid transport and metabolism]
- PE_PGRS61 (Rv3653): PE-PGRS family-related protein PE_PGRS61
